Gene list: egl-15
Species: Caenorhabditis elegans
Database: WormEnrichr library Gene Interaction Hubs BioGRID 2018
Set type: interaction partners of the named gene

Genes (147):
- sur-6 (Serine/threonine-protein phosphatase 2A regulatory subunit sur-6)
- tmem-131 (Transmembrane protein 131 homolog)
- tbb-2 (Tubulin beta-2 chain)
- pal-1 (Homeobox protein pal-1)
- lam-2 (Laminin-like protein lam-2)
- let-756 (Protein let-756)
- cgh-1 (ATP-dependent RNA helicase cgh-1)
- ZK1058.9 (uncharacterized protein)
- gsk-3 (Glycogen synthase kinase-3)
- R02F2.7 (Myb-binding protein 1A-like protein)
- atp-3 (Oligomycin sensitivity conferral protein)
- hmgr-1 (3-hydroxy-3-methylglutaryl coenzyme A reductase)
- zyg-9 (Zygote defective protein 9)
- let-502 (Rho-associated protein kinase let-502)
- gop-3 (SAM50-like protein gop-3)
- pop-1 (Protein pop-1)
- did-2 (Charged multivesicular body protein 1b)
- sos-1 (Son of sevenless homolog)
- K10D2.5 (uncharacterized protein)
- epi-1 (Laminin-like protein epi-1)
- pitp-1 (DDHD domain-containing protein)
- tra-2 (Sex-determining transformer protein 2)
- dcn-1 (Defective in cullin neddylation protein 1)
- mei-2 (Meiotic spindle formation protein 2)
- par-2 (RING-type domain-containing protein)
- mex-3 (Growth-regulating factor;K Homology domain-containing protein)
- cye-1 (G1/S-specific cyclin-E)
- mom-2 (Protein mom-2)
- utp-11 (putative U3 small nucleolar RNA-associated protein 11)
- F54D5.5 (uncharacterized protein)
- lin-3 (EGF-like domain-containing protein;Protein lin-3)
- plc-1 (1-phosphatidylinositol 4,5-bisphosphate phosphodiesterase epsilon-1;Phosphoinositide phospholipase C)
- ptp-3 (Tyrosine-protein phosphatase Lar-like;protein-tyrosine-phosphatase)
- mel-28 (Protein mel-28)
- cpb-2 (Cytoplasmic polyadenylation element-binding protein 2)
- icd-1 (Transcription factor BTF3 homolog)
- npr-15 (Neuropeptide receptor 15)
- C45G9.9 (uncharacterized protein)
- sel-8 (Protein lag-3)
- yju-2 (Splicing factor YJU2)
- F37A8.2 (RING-type domain-containing protein)
- cdc-25.1 (M-phase inducer phosphatase cdc-25.1)
- cdk-12 (Cyclin-dependent kinase 12)
- unc-93 (Putative potassium channel regulatory protein unc-93)
- pat-3 (Integrin beta pat-3)
- cnnm-5 (Metal transporter cnnm-5)
- snfc-5 (SWI/SNF Subunit INI1 DNA binding domain-containing protein)
- hach-1 (3-hydroxyisobutyryl-CoA hydrolase, mitochondrial)
- rps-14 (Small ribosomal subunit protein uS11)
- daf-9 (3-ketosteroid oxygenase;Cytochrome P450)
- gars-1 (Glycine--tRNA ligase)
- ZK418.6 (G-protein coupled receptors family 1 profile domain-containing protein)
- spot-1 (Putative methyltransferase spot-1)
- pdcd-2 (MYND-type domain-containing protein)
- let-60 (Ras protein let-60)
- gop-2 (GPN-loop GTPase 1)
- rps-12 (Small ribosomal subunit protein eS12)
- C35D10.5 (Ubiquinol-cytochrome c chaperone domain-containing protein)
- R07E5.11 (Intraflagellar transport protein 46 homolog)
- rme-2 (EGF-like domain-containing protein)
- ykt-6 (synaptobrevin family protein)
- tir-1 (ADP-ribosyl cyclase/cyclic ADP-ribose hydrolase;NAD(+) hydrolase tir-1;Sterile alpha and TIR motif-containing protein 1)
- mel-11 (cGMP-dependent protein kinase interacting domain-containing protein)
- pnk-1 (Pantothenate kinase;pantothenate kinase)
- sax-3 (Protein sax-3)
- hmg-1.2 (High mobility group protein 1.2)
- rpb-2 (DNA-directed RNA polymerase II subunit RPB2)
- lias-1 (Lipoyl synthase, mitochondrial)
- mup-4 (Transmembrane matrix receptor MUP-4)
- alkb-8 (Fe2OG dioxygenase domain-containing protein)
- ndab-2 (Acyl carrier protein)
- akap-17A (RRM domain-containing protein)
- pax-3 (Paired box protein 3 homolog)
- gldi-11 (Ribosomal RNA-processing protein 14/surfeit locus protein 6 C-terminal domain-containing protein;SURF6 homolog gldi-11)
- vps-28 (Vacuolar protein sorting-associated protein 28 homolog)
- klp-6 (Kinesin-like protein)
- T04A8.7 (1,4-alpha-glucan branching enzyme)
- vps-32.1 (Charged multivesicular body protein 4b)
- lrp-1 (Low-density lipoprotein receptor-related protein)
- F34D10.4 (C2H2-type domain-containing protein)
- kin-30 (Protein kinase domain-containing protein)
- mua-3 (Transmembrane cell adhesion receptor mua-3)
- pros-1 (Homeobox protein prospero homolog 1)
- vps-20 (Charged multivesicular body protein 6)
- lin-29 (C2H2-type domain-containing protein;Zinc finger transcription factor lin-29)
- itr-1 (Inositol 1,4,5-trisphosphate receptor itr-1)
- mog-5 (putative pre-mRNA-splicing factor ATP-dependent RNA helicase mog-5)
- gldi-5 (Chondroitin proteoglycan 4 domain-containing protein)
- acy-3 (adenylate cyclase)
- hmp-2 (Armadillo/beta-catenin-like repeat protein;Beta-catenin-like protein hmp-2)
- prx-5 (TPR_REGION domain-containing protein)
- tbp-1 (TATA-box-binding protein)
- vtip-1 (Vha Twelve Interacting Protein)
- C14B1.3 (F-box domain-containing protein)
- glh-1 (ATP-dependent RNA helicase glh-1)
- chk-1 (Serine/threonine-protein kinase chk-1)
- rpl-3 (Large ribosomal subunit protein uL3)
- lag-1 (Suppressor of hairless protein homolog)
- trd-1 (Tetratricopeptide repeat-containing protein trd-1)
- C34C12.8 (GrpE protein homolog, mitochondrial)
- eor-2 (EOR-2)
- mrpl-16 (Large ribosomal subunit protein uL16m)
- F37C12.10 (uncharacterized protein)
- ins-17 (Insulin-like peptide 17)
- K04G7.1 (Integrase zinc-binding domain-containing protein)
- old-1 (Tyrosine-protein kinase receptor old-1)
- C27F2.10 (PCI domain-containing protein 2 homolog)
- smo-1 (Small ubiquitin-related modifier)
- fum-1 (putative fumarate hydratase, mitochondrial)
- par-6 (Partitioning defective protein 6)
- mtm-3 (Phosphatidylinositol-3,5-bisphosphate 3-phosphatase MTMR3)
- sike-1 (FGFR1 oncogene partner 2 homolog)
- daf-2 (Insulin-like receptor subunit beta;Protein kinase domain-containing protein;receptor protein-tyrosine kinase)
- mog-4 (putative pre-mRNA-splicing factor ATP-dependent RNA helicase mog-4)
- mrps-18C (Large ribosomal subunit protein uL3m)
- pos-1 (RNA-binding protein pos-1)
- metl-18 (protein-histidine N-methyltransferase)
- pcf-11 (CID domain-containing protein;Polyadenylation and cleavage factor homolog 11)
- rpl-37.2 (Large ribosomal subunit protein eL37)
- bar-1 (Beta-catenin/armadillo-related protein 1)
- ucr-1 (Cytochrome b-c1 complex subunit 1, mitochondrial;Peptidase M16 C-terminal domain-containing protein)
- pha-4 (Defective pharyngeal development protein 4)
- dpy-27 (Chromosome condensation protein dpy-27)
- emb-8 (NADPH--cytochrome P450 reductase)
- rpc-2 (DNA-directed RNA polymerase subunit beta)
- sem-5 (Sex muscle abnormal protein 5)
- mex-6 (Zinc finger protein mex-6)
- ccdc-55 (Nuclear speckle splicing regulatory protein 1 homolog)
- unc-62 (Homeobox protein unc-62)
- vps-24 (Charged multivesicular body protein 3)
- mex-5 (Zinc finger protein mex-5)
- rnp-4 (RNA-binding protein rnp-4)
- dsh-2 (DiSHevelled related)
- asb-1 (ATP synthase F(0) complex subunit B1, mitochondrial)
- D1044.6 (uncharacterized protein)
- npp-9 (Nuclear Pore complex Protein)
- pan-1 (P-granule-associated novel protein 1)
- mrps-34 (Mitochondrial Ribosomal Protein, Small)
- hsf-1 (Heat shock transcription factor hsf-1)
- sop-2 (Polycomb protein sop-2;SAM domain-containing protein)
- unc-53 (Adapter protein unc-53;Calponin-homology (CH) domain-containing protein)
- amx-1 (Lysine-specific histone demethylase 1B homolog)
- ZK418.7 (G-protein coupled receptors family 1 profile domain-containing protein)
- par-5 (14-3-3 domain-containing protein;14-3-3-like protein 1)
- rol-3 (Protein roller-3)
- vps-25 (Vacuolar protein-sorting-associated protein 25)
- ntl-9 (CCR4-NOT transcription complex subunit 9)
